Gene set: methyltransferase complex
Species: Homo sapiens
Database: Harmonizome dataset COMPARTMENTS Text-mining Protein Localization Evidence Scores
Description: A protein complex that possesses methyltransferase activity. (Gene Ontology, GO_0034708)
Set type: cellular component
Association: protein-cellular component associations from automated text-mining of biomedical literature
Measurement: association by text-mining

Genes (171):
SETD1A, EZH2, WDR5, SUZ12, WDR82, ASH2L, H3-7, H3-3A, H3-3B, KMT2B, RBBP5, SETD1B, DPY30, WDR77, METTL14, METTL3, AEBP2, PHF19, BAGE3, CXXC1, PRMT2, JARID2, MTF2, MEN1, KDM6A,
NCOA6, EED, EZH1, PRMT5, WTAP, ASXL1, VIRMA, HOXA9, PAXIP1, SETD7, BRWD1, PRC1, HOXD9, KDM6B, WIZ, PRMT6, HNMT, ATAD2, ALKBH5, PHF1, PJA1, PAX7, H2BC26, H2BC18, H2BC9,
H2BC5, H2BC4, H2BC7, H2BC1, HCFC1, ME3, EHMT1, SOX21, KDM4C, MLLT3, GTF2F1, FTO, HOXC6, MIR214, CDC73, MYF5, CARM1, EHMT2, CDKN2C, RBM8A, NTRK3, KMT2E, HOXB9, MYF6, BMI1,
SLBP, U2AF1, HOXA2, HOXC8, CLNS1A, TRIM10, UBN1, TRIM26, FZD5, TRIM15, PSIP1, KMT2A, SPO11, SOX2, RASGRF1, DNMT3B, CCND2, TET1, HOXB4, HOXB1, CCND3, E2F6, TBX3, TET2, STAG3,
PIAS2, NAB2, PAX2, MAGOHB, AKT3, MAGOH, DNMT3L, CTR9, SMARCA4, LEO1, SNRPD1, UIMC1, E2F3, TCEA1, PITX2, RTF1, ING1, RNGTT, SIN3A, SUV39H1, PKN1, MTR, CTBP1, PCLAF, STC1,
ETV6, FLI1, PBX1, NUMA1, DNASE1, VIL1, DNMT1, DDB1, PRMT1, CDK6, PRKN, SMN2, SRSF1, CHD1, AR, IGHV3-30, GATA6, NXF1, NPM1, TAF8, MYC, MLLT1, MEIS1, ZP2, MYOG,
MPL, MYOD1, H4C5, ESR1, H4C1, H4C2, H4C3, H4C4, H4C12, H4C15, H4C8, H4C9, H4C11, H4C6, H4C13, H4C14, H4C16, STMN1, CYP26A1, DNMT3A, STAT5B
